Gene list: PMC9775567-biomolecules-12-01837.nxml--CEBPG 15 CEBPG
Species: Homo sapiens
Database: Enrichr library Rummagene transcription factors
Study: PMC9775567
Set type: gene sets mined from supplementary tables of open-access papers
Resource: https://rummagene.com/

Genes (15):
ATF2, ATF3, ATF5, ATF7, BATF, BATF3, CEBPA, CEBPE, DBP, DDIT3, FOS, FOSL1, JUN, MAFK, NFIL3
